Organism: Homo sapiens
Source: Enrichr library Rare Diseases AutoRIF Gene Lists
Set type: genes associated with a disease
Resource: https://amp.pharm.mssm.edu/geneshot/

Genes (119):
AAMP, ABR, ADA, ADRB2, AGA, ANG, APP, BAD, BCR, BDNF, C2, C3, C5, C6, C7, CAD, CALCA, CASP1, CASP3, CCL2, CCS, CD14, CD276, CD4, CD40,
CD44, CD46, CD80, CD86, CHAD, CIC, COIL, CRP, CSK, CXCL1, CXCL13, CXCL2, CXCL8, DAO, DST, F3, F5, FAS, FES, FH, GAL, GAN, GAPDH, GDA, GFAP,
HMGB1, HP, HPD, ICAM1, IL10, IL17C, IL18, IL1B, IL6, INHA, IRAK2, IRAK4, KIT, KY, LAT, LTA, LTA4H, MAL, MALL, MARCO, MARS1, MBL2, MCC, MIF, MIP,
MMP9, MSC, MVP, MYD88, NLRP3, NMB, NOD2, NOS2, NSF, NTM, NTS, OMP, PAM, PDF, PIGR, POLE, POLL, PTGS2, RAC1, RELA, REN, RHO, S100B, SCD, SPN,
SPR, SRC, SRI, SRL, SRR, ST7, STS, TIRAP, TLE5, TLR1, TLR2, TLR3, TLR4, TLR9, TNF, TREM1, TST, TTPA, VIP

Gene list: Bacterial meningitis
